Organism: Homo sapiens
Source: miEAA, NPInter mature

microRNAs (2):
- hsa-miR-1324
- hsa-miR-3680-3p

microRNA set: hsa circ 0067934
